Organism: Homo sapiens
Source: Enrichr library Rare Diseases AutoRIF ARCHS4 Predictions
Set type: genes associated with a disease
Resource: https://amp.pharm.mssm.edu/geneshot/

Genes (200):
ABCC1, ABL1, ACIN1, ACTN4, ADIPOR2, AKT1, AKT1S1, ALDH4A1, ANKRD52, ANO6, AP3D1, ARFGAP1, ARFGEF2, ARHGAP35, ARHGEF11, ATN1, ATP1A1, ATRN, ATXN2L, BAG6, BCAR1, BLTP2, BOK, BRPF3, CARM1,
CDC42BPB, CDC42EP1, CENPB, CEP170B, CERS2, CHPF, CHST3, CIC, CLPTM1, CLUH, CNOT12, COL18A1, CTNNA1, CTNND1, CYFIP1, DAB2IP, DAG1, DDB1, DHCR24, DLST, DOCK1, DVL3, EIF3B, EIF4G1, EPB41L2,
EPHB4, EPHX1, ERF, FAM120A, FBXL19, FDXR, FGFRL1, FKBP10, FLII, FLNB, FNDC3B, FOSL2, GALNT2, GANAB, GATA4, GCN1, GLUD1, GNG12, GPC1, GPR107, GTF3C1, H6PD, HDLBP, HNRNPL, HS6ST1,
HTT, HUWE1, IL6ST, INF2, INHA, INPPL1, INTS1, ITGB5, KDM5C, KHNYN, KHSRP, KIF1C, LAMB1, LAMB2, LAMC1, LAMP1, LDLR, LMNA, LMNB2, LONP1, LRP5, LRRC59, LSS, LZTS2, MAFK,
MGAT4B, MINK1, MLEC, MOGS, MYO1B, MYO1C, NACC1, NAGLU, NCOR2, NDST1, NECTIN2, NFE2L1, NIBAN2, NID1, NOMO1, NOMO2, NOP9, NPC1, NPLOC4, NR5A1, NUCB1, OBSL1, OSBP, OSMR, P4HB,
PHRF1, PLCB3, PLEKHM2, PLOD1, PLOD3, PLXNB2, POR, PRKCSH, PRRC2A, PTBP1, PTK7, PTPN23, PVR, PXDC1, RAB11FIP5, RAD23B, RANGAP1, REEP6, REXO1, RHOB, RRBP1, RUSF1, SCAF1, SCARB1, SCRIB,
SDF4, SEC16A, SEC61A1, SELENON, SEPTIN10, SERPINA5, SERPINH1, SH3PXD2A, SH3PXD2B, SHC1, SLC12A4, SLC38A2, SLC39A14, SLC39A7, SLC4A2, SMG5, SMURF1, SNX33, SNX9, SPSB1, SPTBN1, SRF, ST3GAL4, STRN4, SUPT6H,
SURF4, SZRD1, TAOK2, TBC1D9B, TJP2, TM9SF3, TM9SF4, TMEM184B, TMEM214, TMEM63B, TNS3, TPM4, TRAF7, TRIM28, TRIP10, TRIP12, UBE2Z, UBR4, UPF1, WWC2, YAP1, ZC3H7B, ZCCHC14, ZDHHC5, ZSWIM8

Gene list: Leydig cells hypoplasia
